# bicarbonate transmembrane transporter activity

Organism: Gallus gallus
Source: Gene Ontology annotations
Aspect: molecular function
Evidence codes: IBA biological aspect of ancestor; IEA electronic annotation; ISS sequence or structural similarity

Enables the transfer of bicarbonate from one side of a membrane to the other. Bicarbonate is the hydrogencarbonate ion, HCO3-.

Genes annotated directly (2):
- SLC4A1 (solute carrier family 4 member 1): enables, IEA; ISS
- SLC4A11 (solute carrier family 4 member 11): enables, IBA; IEA

Genes annotated directly: enables, IEA (6):
SLC4A8, SLC4A7, CFTR, SLC26A3, SLC4A3, SLC4A10

Further genes annotated to more specific terms (21):
SLC26A8, SLC26A9, SLC26A5, BEST1, SLC39A10, SLC26A11, SLC4A5, SLC4A2, BEST4, SLC26A6, SLC4A4, SLC4A9, SLC39A5, SLC26A4, SLC26A2, SLC26A1, SLC39A12, LOC100859549, SLC26A7, SLC39A6, SLC39A8

Identifier: GO:0015106
Synonyms: hydrogencarbonate transmembrane transporter activity
Parent terms: is a transmembrane transporter activity
Child terms with annotated genes: monoatomic cation:bicarbonate symporter activity (11); bicarbonate:monoatomic anion antiporter activity (17); bicarbonate channel activity (2)
